# acanthocytosis

Organism: Mus musculus (genes given as human orthologs)
Source: Harmonizome dataset MPO Gene-Phenotype Associations
Set type: phenotype
Association: gene-phenotype associations from phenotyping studies of knockout mice
Measurement: association by various assays depending on phenotype

Acanthocytosis is a type of poikilocytosis characterized by the presence of spikes on the cell surface. The cells have an irregular shape resembling many-pointed stars. (Human Phenotype Ontology, HP_0001927)

Genes (9):
AHSP, ANK1, ASL, NCKAP1L, NFE2L2, PPP1R15A, SPTB, TTC7A, VPS13A

Link: http://www.informatics.jax.org/searches/Phat.cgi?id=MP:0010177
